Gene set: dna bending complex
Species: Homo sapiens
Database: Harmonizome dataset GO Cellular Component Annotations 2015
Description: A protein-DNA complex that contains DNA in combination with a protein which binds to and bends DNA. Often plays a role in DNA compaction. (Gene Ontology, GO_1990104)
Link: http://amigo.geneontology.org/amigo/term/GO:1990104
Set type: cellular component

Genes (55):
- H4C7 (H4 clustered histone 7)
- H2BC17 (H2B clustered histone 17)
- H2AC12 (H2A clustered histone 12)
- H2BC12 (H2B clustered histone 12)
- H1-3 (H1.3 linker histone, cluster member)
- H1-0 (H1.0 linker histone)
- H2BW2 (H2B.W histone 2)
- H2AZ2 (H2A.Z variant histone 2)
- MACROH2A2 (macroH2A.2 histone)
- MPHOSPH8 (M-phase phosphoprotein 8)
- H2BW1 (H2B.W histone 1)
- H2BC15 (H2B clustered histone 15)
- H2AC1 (H2A clustered histone 1)
- KAT6A (lysine acetyltransferase 6A)
- H3-4 (H3.4 histone, cluster member)
- H2AC25 (H2A clustered histone 25)
- H1-8 (H1.8 linker histone)
- H2BC5 (H2B clustered histone 5)
- H2BC21 (H2B clustered histone 21)
- H2BC9 (H2B clustered histone 9)
- KAT6B (lysine acetyltransferase 6B)
- MACROH2A1 (macroH2A.1 histone)
- H1-10 (H1.10 linker histone)
- H1-2 (H1.2 linker histone, cluster member)
- H2AC20 (H2A clustered histone 20)
- H1-5 (H1.5 linker histone, cluster member)
- TNP2 (transition protein 2)
- H2AJ (H2A.J histone)
- H2AZ1 (H2A.Z variant histone 1)
- H2BC14 (H2B clustered histone 14)
- H1-4 (H1.4 linker histone, cluster member)
- H2BC11 (H2B clustered histone 11)
- PRM1 (protamine 1)
- PRM2 (protamine 2)
- TNP1 (transition protein 1)
- H2AC7 (H2A clustered histone 7)
- HP1BP3 (heterochromatin protein 1 binding protein 3)
- H2BC26 (H2B clustered histone 26)
- IRF4 (interferon regulatory factor 4)
- H2BC3 (H2B clustered histone 3)
- H2AC6 (H2A clustered histone 6)
- H2BC13 (H2B clustered histone 13)
- H3-5 (H3.5 histone)
- H2BC1 (H2B clustered histone 1)
- H2BC18 (H2B clustered histone 18)
- TCF3 (transcription factor 3)
- H2AB1 (H2A.B variant histone 1)
- H2AX (H2A.X variant histone)
- LOC102724334 (histone H2B type F-S-like)
- H2AC14 (H2A clustered histone 14)
- H1-6 (H1.6 linker histone, cluster member)
- CENPA (centromere protein A)
- H2AC21 (H2A clustered histone 21)
- SHPRH (SNF2 histone linker PHD RING helicase)
- H1-1 (H1.1 linker histone, cluster member)
